# MP_ABNORMAL_GENICULATE_GANGLION_MORPHOLOGY

Organism: Mus musculus
Source: MSigDB 2026.2.Mm, Mammalian Phenotype Ontology

any structural anomaly of the group of sensory neuron cell bodies associated with the facial nerve (seventh cranial nerve)

Members (18):
Bdnf, Chrd, Egr2, Erbb2, Erbb4, Eya1, Foxi3, Hoxa1, Hoxb2, Neurog2, Ntf3, Ntf5, Ntrk2, Phox2a, Phox2b, Pou4f1, Ptch1, Rdh10

Exact source: MP:0001082
